# phasic smooth muscle contraction

Organism: Homo sapiens
Source: Harmonizome dataset GO Biological Process Annotations 2023
Set type: biological process
Association: gene-biological process associations from curated gene annotations
Measurement: association by literature curation

A process in which force is generated within phasic smooth muscle tissue, resulting in a change in muscle geometry. Force generation involves a chemo-mechanical energy conversion step that is carried out by the actin/myosin complex activity, which generates force through ATP hydrolysis. In the phasic smooth muscle, the muscle contraction occurs without an ordered sarcomeric structure. Phasic smooth muscle contraction occurs in a series of discrete contractions and relaxations. (Gene Ontology, GO_0014821)

Genes (12):
- DRD2 (dopamine receptor D2)
- EDN3 (endothelin 3)
- EDNRB (endothelin receptor type B)
- HTR1D (5-hydroxytryptamine receptor 1D)
- EDN2 (endothelin 2)
- PTGER3 (prostaglandin E receptor 3)
- NEUROG1 (neurogenin 1)
- DCANP1 (dendritic cell associated nuclear protein 1)
- TIFAB (TIFA inhibitor)
- GDNF (glial cell derived neurotrophic factor)
- EDN1 (endothelin 1)
- HTR2B (5-hydroxytryptamine receptor 2B)

Link: http://amigo.geneontology.org/amigo/term/GO_0014821
